otic vesicle formation (GO:0030916)
Mus musculus, miEAA, GO Annotations indirect mature

microRNAs (18):
- mmu-miR-124-3p
- mmu-miR-124-5p
- mmu-miR-145a-5p
- mmu-miR-17-5p
- mmu-miR-185-5p
- mmu-miR-1943-5p
- mmu-miR-202-3p
- mmu-miR-202-5p
- mmu-miR-20a-5p
- mmu-miR-31-5p
- mmu-miR-338-3p
- mmu-miR-343
- mmu-miR-3473a
- mmu-miR-3473c
- mmu-miR-494-3p
- mmu-miR-712-5p
- mmu-miR-758-3p
- mmu-miR-882
